microRNA set: ZNF92
Species: Homo sapiens
Database: miEAA, NPInter mature

microRNAs (10):
- hsa-miR-141-3p
- hsa-miR-223-3p
- hsa-miR-219a-5p
- hsa-miR-199b-5p
- hsa-miR-6835-3p
- hsa-miR-200a-5p
- hsa-miR-199a-5p
- hsa-miR-488-3p
- hsa-miR-3129-5p
- hsa-miR-758-3p
